GO term: mitochondrial coenzyme A transmembrane transport
Species: Canis lupus familiaris
Database: Gene Ontology annotations
Description: The process in which coenzyme A is transported across a mitochondrial membrane, into or out of the mitochondrion.
Identifier: GO:1990559
Parent terms: is a coenzyme A transmembrane transport
Aspect: biological process
Evidence codes: IEA electronic annotation

Genes annotated directly (1):
- SLC25A42 (solute carrier family 25 member 42): involved in, IEA
